FOS (Fos proto-oncogene, AP-1 transcription factor subunit)
Homo sapiens, ChEA3 tissue library, lung

Content: genes co-expressed with the factor in samples of this tissue

Co-expressed genes (300):
BTG2, ZFP36, DUSP1, JUNB, JUN, EGR1, EGR2, NR4A1, FOSB, KLF6, KLF4, ATF3, CSRNP1, SOCS3, NR4A2, PPP1R15A, NFKBIZ, TRIB1, CLK1, HBEGF, PIGA, MYLIP, KLF2, RGCC, OTUD1,
SGK1, BCL6, NXF1, ZFP36L1, SLC25A25, MCL1, PER1, ETS2, SUSD6, CBX7, ITM2B, PNRC2, UBL3, CRY2, RHOB, STING1, PELI1, RNF149, CYTH1, CELF2, SFTPA1, RGS2, TMEM243, SEMA4A, RASGEF1B,
HLF, CCDC69, SFTPC, BHLHE40, PARVG, RBL2, EGR3, LRRFIP1, ARHGAP30, CTSO, TNFRSF14, CAT, ZMAT1, LAPTM5, GARIN4, SPATA13, UBA7, IER2, CRTAC1, ARHGEF6, RALGDS, C2, ITSN2, MYO1F, CALCOCO1,
ACADL, FBXL5, SLC15A2, GEM, GLUL, TCIM, SELENOP, NCOA7, RSRP1, BTN3A3, LAMP3, ENTREP1, NEDD9, SFTPD, PLA2G4F, FLRT3, HCLS1, CXCL2, GSAP, GGA2, CD302, IRF1, ADA2, WSB1, APOL3,
DDX3Y, ZNF331, PTPRE, TMPRSS2, JAML, SELENBP1, TAPT1, SERINC1, ACSS1, SAMHD1, CACNA2D2, SNRK, DUOXA1, BTN3A1, B3GNT2, GLIPR2, HLA-DMA, PLCB2, SFTPA2, GPD1L, DUOX1, SAT1, FCGRT, SLC27A3, TMEM273,
C9orf72, SFTPB, HLA-E, CTSS, LPL, WIF1, MFSD2A, MAFB, RNF146, LGI3, SFTA3, SH2D3C, GIMAP8, SLC39A8, TMEM125, TMT1A, MMP28, ARRDC3, SERPING1, DOCK8, NCKAP1L, ZMYND15, RP11-693N9.2, OTULINL, TXNIP,
SCNN1B, MTARC2, RPS6KA1, MS4A7, SERTAD1, GADD45B, PTK2B, PPP2R5A, CHKB, DUSP6, ID4, JUND, RGS16, IRF9, SCNN1G, MAP3K8, SACM1L, IQSEC1, TOB2, MGAT4A, IL6R, ADPRH, AOC3, ASAH1, THBD,
SMARCA2, RAP1A, ATXN7, SLCO4C1, GABARAPL1, CEBPD, NPNT, RIPK3, CITED2, RAB11FIP1, CTSH, CLEC7A, ICAM4, LMBRD1, ITGAL, SUSD2, SLFN11, PTPN6, CMKLR1, VEGFD, RIPK1, IQCN, CYP4B1, RAB27A, TMEM50B,
HLA-DMB, ANKRD29, ALOX5, P2RY14, ALDH2, SARAF, PIK3R5, ELAPOR2, ARHGEF1, SRSF5, AGR3, ERG, DLC1, ARHGAP45, EFCC1, AGER, SMAD7, CLIC2, FCGR3A, DOCK2, SLC46A2, RBMS1, PARP12, STAT3, ARHGAP27,
CD4, ACP5, EIF4E3, ARAP2, CASP1, FMO2, PTGER4, SLC19A2, STX12, NPR1, CYTH4, GIMAP6, LCP2, NCF2, IKZF5, ZFAND5, ENPP4, EVL, STEAP4, AQP4, CYB5A, IL10RA, SPOCK2, CPB2, LRIG1,
PNRC1, PHYKPL, ADH1B, SLC34A2, CD83, MUC15, SPI1, CD74, THEMIS2, LMTK1, TDRD10, LCP1, MYD88, KLF9, ANOS1, EZR, HSD17B11, ADGRE5, MVB12B, STAT5A, BMP2, FBXL3, PHF11, ICAM1, LPAR6,
RBM6, PPP1R15B, FAM20A, ABI3BP, EMP2, SLCO2B1, FLI1, MAP3K3, HECA, ABCA3, HK3, JMJD7-PLA2G4B, CGNL1, PREX1, DPEP2, PRKCD, TNS1, DGLUCY, DENND1C, ST6GALNAC2, STAT6, CD93, IL4R, CCDC88B, PLK3
